Compound: 3,4-Dihydroxybenzaldehyde
Species: Homo sapiens
Database: DSigDB
Evidence: PubChem bioassay activity

Targets (3):
- BAZ2B (bromodomain adjacent to zinc finger domain 2B): Potency 56.2341 uM
- GFER (growth factor, augmenter of liver regeneration)
- IL1B (interleukin 1 beta)
